Gene set: GOBP_MYELOID_CELL_DEVELOPMENT
Species: Homo sapiens
Database: MSigDB 2026.2.Hs, GO biological process
Description: myeloid cell development
Exact source: GO:0061515

Members (54):
ABCB10, ANXA2, APP, ATP6AP1, BAP1, CEBPB, DMTN, EVI2B, FBN1, FBXW7, FLNA, FOXP1, G6PD, GATA1, GP1BA, GP1BB, GP5, GP9, HBA1, HBA2, HBB, HBD, HBE1, HBG1, HBG2,
HBM, HBQ1, HBZ, HEATR3, KIT, LILRB1, LTF, LYAR, MED1, MPIG6B, MYB, NCKAP1L, NEMP1, NOTCH2, NRROS, P2RX5, PIP4K2A, PLEK2, SH2B3, SIGLEC15, SLC25A40, SMIM1, THPO, TLR2, TRIM58,
TYROBP, VPS33B, ZBTB7A, ZNF385A
